TNFRSF1A -> CREB/ELK-SRF Signaling
Homo sapiens, Enrichr library Elsevier Pathway Collection

Set type: genes taking part in a curated pathway
Resource: http://www.transgene.ru/disease-pathways/

Genes (29):
CREB1, ELK1, ELK4, GRB2, LTA, LTB, MAP2K1, MAP2K2, MAP2K3, MAP2K4, MAP2K6, MAP2K7, MAP3K1, MAP3K5, MAPK1, MAPK14, MAPK3, MAPK8, MAPK9, MAPKAPK2, MAPKAPK3, RAF1, RPS6KA5, SOS1, SRF,
TNF, TNFRSF1A, TRADD, TRAF2
